microRNA set: SPAG5
Species: Homo sapiens
Database: miEAA, miRTarBase mature

microRNAs (5):
- hsa-miR-149-5p
- hsa-miR-221-3p
- hsa-miR-539-5p
- hsa-miR-769-5p
- hsa-miR-877-3p
